KDM3A
Homo sapiens, miEAA, miRTarBase mature

microRNAs (8):
- hsa-miR-155-5p
- hsa-miR-627-5p
- hsa-miR-30a-5p
- hsa-miR-30b-5p
- hsa-miR-30d-5p
- hsa-miR-92b-3p
- hsa-miR-30e-5p
- hsa-miR-30c-5p
